# positive regulation of protein localization to cell leading edge

Organism: Rattus norvegicus
Source: Gene Ontology annotations
Aspect: biological process
Evidence codes: IMP mutant phenotype

Any process that activates or increases the frequency, rate or extent of protein localization to cell leading edge.

Genes annotated directly (1):
- Cfl1 (cofilin 1): involved in, IMP PMID:26324884

Identifier: GO:1905873
Synonyms: positive regulation of protein localisation in cell leading edge; positive regulation of protein localisation to cell leading edge; positive regulation of protein localization in cell leading edge; up regulation of protein localisation in cell leading edge; up regulation of protein localisation to cell leading edge; up regulation of protein localization in cell leading edge
Parent terms: is a positive regulation of protein localization; is a regulation of protein localization to cell leading edge
Regulates: positively regulates protein localization to cell leading edge
